Organism: Xenopus laevis
Source: Alliance of Genome Resources disease annotations
Evidence codes: IEA electronic annotation

Associated genes (4):
- atoh7.L (atonal bHLH transcription factor 7 L homeolog): implicated via orthology, IEA based on ATOH7 (Hsa)
- atoh7.S (atonal bHLH transcription factor 7 S homeolog): implicated via orthology, IEA based on ATOH7 (Hsa)
- pdgfb.L (platelet derived growth factor subunit B L homeolog): implicated via orthology, IEA based on PDGFB (Hsa)
- pdgfb.S (platelet derived growth factor subunit B S homeolog): implicated via orthology, IEA based on PDGFB (Hsa)

Disease: persistent hyperplastic primary vitreous
A developmental vitreous disease that is characterized by leukocoria, strabismus and vision loss, caused by failure of primary vitreous and hyaloid vasculature to regress during embryological development.
Identifier: DOID:0060282
Synonyms: persistent fetal vasculature syndrome; persistent hyaloid arteries; Persistent Hyaloid Artery; persistent hyaloid vasculature; persistent hyaloid vasculatures
Parent terms: is a Eye Abnormalities; is a vitreous disease
